kinase binding
Saccharomyces cerevisiae S288C, Gene Ontology annotations

Binding to a kinase, any enzyme that catalyzes the transfer of a phosphate group.

Identifier: GO:0019900
Parent terms: is a enzyme binding
Child terms with annotated genes: protein kinase binding (39)
Aspect: molecular function
Evidence codes: IEA electronic annotation

Genes annotated directly (1):
- STE5 (Ste5p): enables, IEA

Further genes annotated to more specific terms (39):
- SMC3 (cohesin subunit SMC3)
- GAL83 (Gal83p)
- CMD1 (calmodulin)
- PCL10 (Pcl10p)
- RHO5 (Rho family GTPase RHO5)
- TEF2 (translation elongation factor EF-1 alpha)
- PCL1 (Pcl1p)
- SIP1 (Sip1p)
- PCL8 (Pcl8p)
- RHO2 (Rho family GTPase RHO2)
- RHO1 (Rho family GTPase RHO1)
- SKO1 (Sko1p)
- SNF4 (AMP-activated serine/threonine-protein kinase regulatory subunit SNF4)
- STE4 (G protein subunit beta)
- SSK1 (mitogen-activated protein kinase kinase kinase SSK1)
- ISC10 (Isc10p)
- ATG11 (autophagy protein ATG11)
- PCL5 (Pcl5p)
- MCD1 (kleisin alpha)
- PCL7 (Pcl7p)
- CLG1 (Clg1p)
- GCN1 (Gcn1p)
- RHO4 (Rho family GTPase RHO4)
- CRP1 (Crp1p)
- PHO80 (Pho80p)
- RLM1 (Rlm1p)
- CDC42 (Rho family GTPase CDC42)
- TEF1 (translation elongation factor EF-1 alpha)
- PCL2 (cyclin PCL2)
- PCL6 (Pcl6p)
- TIF11 (translation initiation complex factor eIF1A)
- BCY1 (cAMP-dependent protein kinase regulatory subunit BCY1)
- MDG1 (Mdg1p)
- RHO3 (Rho family GTPase RHO3)
- ASC1 (40S ribosomal protein RACK1 ASC1)
- PCL9 (Pcl9p)
- CDC37 (Hsp90 co-chaperone CDC37)
- YPD1 (Ypd1p)
- SIP2 (Sip2p)
